Organism: Homo sapiens
Source: GeneSigDB
Tissue: Breast
Study organism: Human
Platform: multiple platforms
Source paper: PMID 17213801, RADinsensitive1

Genes (34):
ADIPOR1, AKT1, ARHGEF16, BIK, BRMS1, BSG, CDC34, CDK16, CLDN3, CLSTN1, CORO1B, CYB561, DDR1, DUSP10, GPX4, HNRNPAB, KCTD5, LASP1, MMP15, MVK, NECTIN2, NEDD8, NEU1, PMPCA, POR,
PRKCD, RNF126, SLC37A1, SPINT1, SYNJ2BP, TJP3, TMED10, TOLLIP, UBE2M

Signature: Breast_Creighton07_34genes_RADinsensitive
Table 1 Genes induced by Akt in transgenic mice and positively correlated with Akt in human breast tumors (van de Vijver  Wang and Miller datasets) (Insensitive data) RAD001-insensitive 
